Organism: Xenopus laevis
Source: Alliance of Genome Resources disease annotations
Evidence codes: IEA electronic annotation

Associated genes (2):
- emg1.L (EMG1 N1-specific pseudouridine methyltransferase L homeolog): implicated via orthology, IEA based on EMG1 (Hsa)
- emg1.S (EMG1 N1-specific pseudouridine methyltransferase S homeolog): implicated via orthology, IEA based on EMG1 (Hsa)

Disease: Bowen-Conradi syndrome
A syndrome that is characterized by growth delays, failure to thrive and malformations of the head and face that results in infantile death, has material basis in homozygous mutation in the EMG1 gene on chromosome 12p13.
Identifier: DOID:0050684
Synonyms: Bowen-Conradi Hutterite syndrome; Bowen Hutterite syndrome; BWCNS
Parent terms: is a autosomal recessive disease; is a syndrome; is a Fetal Growth Retardation; is a Psychomotor Disorders
